Gene list: De Novo Biosynthesis of Purine Nucleotides WP203
Species: Saccharomyces cerevisiae
Database: YeastEnrichr library WikiPathways 2018
Set type: genes taking part in a curated pathway

Genes (21):
GUA1, ADE6, ADE17, IMD4, YNK1, IMD2, ADE1, ADE8, RNR1, IMD3, RNR3, RNR2, RNR4, ADE12, ADK2, ADE2, ADE4, ADE13, ADE5, ADK1, ADE16
